microRNA set: oncogene-induced cell senescence (GO:0090402)
Species: Homo sapiens
Database: miEAA, GO Annotations indirect mature

microRNAs (273):
hsa-let-7a-2-3p, hsa-let-7a-5p, hsa-let-7b-5p, hsa-let-7c-3p, hsa-let-7c-5p, hsa-let-7d-5p, hsa-let-7e-5p, hsa-let-7f-5p, hsa-let-7g-3p, hsa-let-7g-5p, hsa-let-7i-5p, hsa-miR-106a-5p, hsa-miR-107, hsa-miR-10a-3p, hsa-miR-1184, hsa-miR-1207-5p, hsa-miR-1224-3p, hsa-miR-1233-3p, hsa-miR-1236-3p, hsa-miR-124-3p, hsa-miR-1244, hsa-miR-1245b-3p, hsa-miR-1247-3p, hsa-miR-1252-3p, hsa-miR-125a-3p,
hsa-miR-125b-5p, hsa-miR-1273h-5p, hsa-miR-128-3p, hsa-miR-1296-3p, hsa-miR-1297, hsa-miR-1301-3p, hsa-miR-1304-5p, hsa-miR-1321, hsa-miR-1343-5p, hsa-miR-138-5p, hsa-miR-142-3p, hsa-miR-145-5p, hsa-miR-154-5p, hsa-miR-155-5p, hsa-miR-15a-5p, hsa-miR-15b-5p, hsa-miR-16-1-3p, hsa-miR-16-5p, hsa-miR-17-3p, hsa-miR-181a-5p, hsa-miR-181b-5p, hsa-miR-181c-5p, hsa-miR-181d-5p, hsa-miR-185-3p, hsa-miR-185-5p,
hsa-miR-18a-3p, hsa-miR-194-5p, hsa-miR-195-5p, hsa-miR-196a-5p, hsa-miR-196b-5p, hsa-miR-1976, hsa-miR-19a-5p, hsa-miR-19b-1-5p, hsa-miR-19b-2-5p, hsa-miR-202-3p, hsa-miR-204-5p, hsa-miR-2052, hsa-miR-216a-3p, hsa-miR-218-5p, hsa-miR-219a-5p, hsa-miR-222-3p, hsa-miR-222-5p, hsa-miR-2355-5p, hsa-miR-23b-3p, hsa-miR-25-3p, hsa-miR-26a-5p, hsa-miR-296-3p, hsa-miR-296-5p, hsa-miR-29b-3p, hsa-miR-30a-3p,
hsa-miR-30b-3p, hsa-miR-30c-1-3p, hsa-miR-30c-2-3p, hsa-miR-30c-5p, hsa-miR-30d-3p, hsa-miR-30e-3p, hsa-miR-3125, hsa-miR-3143, hsa-miR-3148, hsa-miR-3173-5p, hsa-miR-3189-5p, hsa-miR-3191-5p, hsa-miR-3199, hsa-miR-32-5p, hsa-miR-324-3p, hsa-miR-326, hsa-miR-330-5p, hsa-miR-331-3p, hsa-miR-335-3p, hsa-miR-335-5p, hsa-miR-339-5p, hsa-miR-33a-5p, hsa-miR-33b-3p, hsa-miR-33b-5p, hsa-miR-34a-5p,
hsa-miR-3529-3p, hsa-miR-3611, hsa-miR-363-3p, hsa-miR-3650, hsa-miR-3657, hsa-miR-365a-5p, hsa-miR-365b-5p, hsa-miR-3662, hsa-miR-3667-3p, hsa-miR-367-3p, hsa-miR-3681-3p, hsa-miR-3688-3p, hsa-miR-3689a-3p, hsa-miR-3689b-3p, hsa-miR-3689c, hsa-miR-370-3p, hsa-miR-3916, hsa-miR-3934-5p, hsa-miR-3978, hsa-miR-424-5p, hsa-miR-4257, hsa-miR-4261, hsa-miR-4262, hsa-miR-4270, hsa-miR-4278,
hsa-miR-4286, hsa-miR-4297, hsa-miR-4300, hsa-miR-4323, hsa-miR-4418, hsa-miR-4425, hsa-miR-4441, hsa-miR-4445-5p, hsa-miR-4450, hsa-miR-4458, hsa-miR-4500, hsa-miR-4510, hsa-miR-4641, hsa-miR-4659a-5p, hsa-miR-4659b-5p, hsa-miR-4667-3p, hsa-miR-4669, hsa-miR-4675, hsa-miR-4690-3p, hsa-miR-4694-3p, hsa-miR-4701-5p, hsa-miR-4709-3p, hsa-miR-4720-3p, hsa-miR-4722-3p, hsa-miR-4722-5p,
hsa-miR-4727-3p, hsa-miR-4738-3p, hsa-miR-4739, hsa-miR-4741, hsa-miR-4749-3p, hsa-miR-4756-5p, hsa-miR-4758-3p, hsa-miR-4763-3p, hsa-miR-4775, hsa-miR-4779, hsa-miR-4782-3p, hsa-miR-4796-3p, hsa-miR-4804-3p, hsa-miR-485-5p, hsa-miR-486-3p, hsa-miR-486-5p, hsa-miR-490-3p, hsa-miR-490-5p, hsa-miR-491-5p, hsa-miR-493-5p, hsa-miR-495-3p, hsa-miR-5003-3p, hsa-miR-506-5p, hsa-miR-508-3p, hsa-miR-509-3-5p,
hsa-miR-509-5p, hsa-miR-518c-5p, hsa-miR-520a-5p, hsa-miR-525-5p, hsa-miR-543, hsa-miR-548ah-3p, hsa-miR-548am-3p, hsa-miR-548ar-3p, hsa-miR-548o-3p, hsa-miR-5581-5p, hsa-miR-5587-3p, hsa-miR-5591-5p, hsa-miR-5681b, hsa-miR-5685, hsa-miR-569, hsa-miR-5699-5p, hsa-miR-588, hsa-miR-591, hsa-miR-6081, hsa-miR-6090, hsa-miR-6127, hsa-miR-6129, hsa-miR-6130, hsa-miR-6133, hsa-miR-6165,
hsa-miR-625-5p, hsa-miR-627-3p, hsa-miR-629-3p, hsa-miR-633, hsa-miR-648, hsa-miR-6502-3p, hsa-miR-660-3p, hsa-miR-663b, hsa-miR-671-5p, hsa-miR-6721-5p, hsa-miR-6726-5p, hsa-miR-6727-3p, hsa-miR-6747-3p, hsa-miR-6749-3p, hsa-miR-6754-5p, hsa-miR-6760-5p, hsa-miR-6764-3p, hsa-miR-6766-3p, hsa-miR-6769a-3p, hsa-miR-6779-3p, hsa-miR-6779-5p, hsa-miR-6780a-5p, hsa-miR-6783-5p, hsa-miR-6784-3p, hsa-miR-6788-5p,
hsa-miR-6789-5p, hsa-miR-6799-3p, hsa-miR-6802-3p, hsa-miR-6805-5p, hsa-miR-6809-5p, hsa-miR-6815-5p, hsa-miR-6824-3p, hsa-miR-6824-5p, hsa-miR-6827-5p, hsa-miR-6830-3p, hsa-miR-6845-3p, hsa-miR-6846-5p, hsa-miR-6847-5p, hsa-miR-6848-5p, hsa-miR-6857-5p, hsa-miR-6859-5p, hsa-miR-6862-3p, hsa-miR-6865-5p, hsa-miR-6869-5p, hsa-miR-6871-5p, hsa-miR-6872-3p, hsa-miR-6873-5p, hsa-miR-6878-5p, hsa-miR-6887-3p, hsa-miR-7106-5p,
hsa-miR-7108-5p, hsa-miR-7112-5p, hsa-miR-7113-3p, hsa-miR-7152-5p, hsa-miR-744-5p, hsa-miR-758-3p, hsa-miR-760, hsa-miR-764, hsa-miR-765, hsa-miR-7974, hsa-miR-7978, hsa-miR-8052, hsa-miR-877-3p, hsa-miR-877-5p, hsa-miR-887-5p, hsa-miR-892c-5p, hsa-miR-9-5p, hsa-miR-920, hsa-miR-92a-1-5p, hsa-miR-92a-3p, hsa-miR-92b-3p, hsa-miR-939-5p, hsa-miR-98-5p
